# rhombomere 5 morphogenesis (GO:0021664)

Organism: Danio rerio
Source: FishEnrichr library GO Biological Process GeneRIF Predicted zscore
Set type: genes predicted for the term from their co-expression with genes already linked to it

Genes (99):
- actl6a (actin like 6A)
- alcamb (activated leukocyte cell adhesion molecule b)
- apela (apelin receptor early endogenous ligand)
- arf1 (ARF GTPase 1)
- bmp2b (bone morphogenetic protein 2b)
- ccndx (cyclin Dx)
- cdkn1ca (cyclin dependent kinase inhibitor 1Ca)
- cdx1a (caudal type homeobox 1a)
- cdx4 (caudal type homeobox 4)
- cers2b (ceramide synthase 2b)
- chrd (chordin)
- crabp2b (cellular retinoic acid binding protein 2, b)
- cyp26a1 (cytochrome P450 family 26 subfamily A member 1)
- cyp2aa9 (cytochrome P450, family 2, subfamily AA, polypeptide 9)
- dhfr (dihydrofolate reductase)
- dkk1b (dickkopf WNT signaling pathway inhibitor 1b)
- dld (deltaD)
- dlx3b (distal-less homeobox 3b)
- dpy30 (dpy-30 histone methyltransferase complex regulatory subunit)
- e2f7 (E2F transcription factor 7)
- efnb2b (ephrin B2b)
- ewsr1a (EWS RNA binding protein 1a)
- fbl (fibrillarin rRNA 2'-O-methyltransferase)
- fezf2 (FEZ family zinc finger 2)
- fgf24 (fibroblast growth factor 24)
- fgf3 (fibroblast growth factor 3)
- fgf4 (fibroblast growth factor 4)
- fgf8a (fibroblast growth factor 8a)
- foxa2 (forkhead box A2)
- foxc1a (forkhead box C1a)
- foxi1 (forkhead box i1)
- fzd7a (frizzled class receptor 7a)
- gar1 (GAR1 ribonucleoprotein)
- gata2a (GATA binding protein 2a)
- gata5 (GATA binding protein 5)
- gata6 (GATA binding protein 6)
- gli2b (GLI family zinc finger 2b)
- greb1 (growth regulating estrogen receptor binding 1)
- gsc (goosecoid)
- her1 (hairy-related 1)
- her12 (hairy-related 12)
- her2 (hairy-related 2)
- her8a (hairy-related 8a)
- hes3 (hes family bHLH transcription factor 3)
- hes6 (hes family bHLH transcription factor 6)
- hoxb1a (homeobox B1a)
- hoxd4a (homeobox D4a)
- hspb1 (heat shock protein family B (small) member 1)
- igf2bp1 (insulin like growth factor 2 mRNA binding protein 1)
- irx7 (iroquois homeobox 7)
- kri1 (KRI1 homolog)
- lama1 (laminin subunit alpha 1)
- lamb1a (laminin subunit beta 1a)
- lft1 (lefty1)
- lft2 (lefty2)
- meox1 (mesenchyme homeobox 1)
- mespba (mesoderm posterior ba)
- metap2b (methionyl aminopeptidase 2b)
- msgn1 (mesogenin 1)
- mttp (microsomal triglyceride transfer protein)
- myf5 (myogenic factor 5)
- neurog1 (neurogenin 1)
- nkx2.7 (NK2 transcription factor related 7)
- nog1 (noggin 1)
- nom1 (nucleolar protein with MIF4G domain 1)
- nop10 (NOP10 ribonucleoprotein homolog (yeast))
- nucleolin (nucleolin multifunctional protein)
- olig4 (oligodendrocyte transcription factor 4)
- otx2a (orthodenticle homeobox 2a)
- pax3a (paired box 3a)
- pax3b (paired box 3b)
- pes1 (pescadillo ribosomal biogenesis factor 1)
- prickle1a (prickle homolog 1a)
- ptmab (prothymosin alpha b)
- rad51 (RAD51 recombinase)
- rax (retina and anterior neural fold homeobox)
- ripply1 (ripply transcriptional repressor 1)
- rps19 (ribosomal protein S19)
- sae1 (SUMO1 activating enzyme subunit 1)
- sec31a (SEC31 homolog A, COPII coat complex component)
- selenoh (selenoprotein H)
- selenon (selenoprotein N)
- serpinh1b (serpin peptidase inhibitor, clade H (heat shock protein 47), member 1b)
- sfrp1a (secreted frizzled-related protein 1a)
- slc16a1b (solute carrier family 16 member 1b)
- smo (smoothened, frizzled class receptor)
- snai1b (snail family zinc finger 1b)
- sox32 (SRY-box transcription factor 32)
- sp5l (Sp5 transcription factor-like)
- tbx16l (T-box transcription factor 16, like)
- tert (telomerase reverse transcriptase)
- utp25 (UTP25 small subunit processor component)
- vangl2 (VANGL planar cell polarity protein 2)
- wnt3a (wingless-type MMTV integration site family, member 3A)
- wnt5b (wingless-type MMTV integration site family, member 5b)
- wnt8a (wingless-type MMTV integration site family, member 8a)
- yap1 (Yes1 associated transcriptional regulator)
- ybx1 (Y box binding protein 1)
- znfl1 (zinc finger-like gene 1)
